# [3H]GBR12935

Organism: Homo sapiens
Source: DGIdb

Targets (7):
- ALOX15 (arachidonate 15-lipoxygenase): DTC
- CBX1 (chromobox 1): DTC
- CYP2C9 (cytochrome P450 family 2 subfamily C member 9): DTC
- CYP2D6 (cytochrome P450 family 2 subfamily D member 6 (gene/pseudogene)): DTC
- EHMT2 (euchromatic histone lysine methyltransferase 2): DTC
- SLC6A3 (solute carrier family 6 member 3): inhibitor; GuideToPharmacology
- TP53 (tumor protein p53): DTC
